microRNA set: tropomyosin binding (GO:0005523)
Species: Homo sapiens
Database: miEAA, GO Annotations indirect mature

microRNAs (97):
- hsa-miR-122-5p
- hsa-miR-1225-3p
- hsa-miR-1233-3p
- hsa-miR-124-3p
- hsa-miR-1251-3p
- hsa-miR-125b-5p
- hsa-miR-1303
- hsa-miR-1304-5p
- hsa-miR-137-3p
- hsa-miR-140-3p
- hsa-miR-141-3p
- hsa-miR-149-5p
- hsa-miR-15a-5p
- hsa-miR-17-3p
- hsa-miR-1915-3p
- hsa-miR-193b-5p
- hsa-miR-197-3p
- hsa-miR-21-5p
- hsa-miR-223-5p
- hsa-miR-2276-5p
- hsa-miR-2467-5p
- hsa-miR-3135b
- hsa-miR-3155a
- hsa-miR-3155b
- hsa-miR-3156-3p
- hsa-miR-3162-3p
- hsa-miR-3163
- hsa-miR-3170
- hsa-miR-3187-3p
- hsa-miR-3188
- hsa-miR-324-5p
- hsa-miR-335-5p
- hsa-miR-34a-5p
- hsa-miR-3652
- hsa-miR-3922-5p
- hsa-miR-3975
- hsa-miR-3976
- hsa-miR-411-5p
- hsa-miR-4301
- hsa-miR-4430
- hsa-miR-4435
- hsa-miR-4469
- hsa-miR-4475
- hsa-miR-4477b
- hsa-miR-450b-5p
- hsa-miR-4662a-5p
- hsa-miR-4684-5p
- hsa-miR-4701-5p
- hsa-miR-4716-5p
- hsa-miR-4753-5p
- hsa-miR-4755-3p
- hsa-miR-4781-3p
- hsa-miR-483-5p
- hsa-miR-484
- hsa-miR-485-5p
- hsa-miR-518a-5p
- hsa-miR-527
- hsa-miR-548aa
- hsa-miR-548ap-3p
- hsa-miR-548aw
- hsa-miR-548s
- hsa-miR-548t-3p
- hsa-miR-5587-5p
- hsa-miR-561-5p
- hsa-miR-5680
- hsa-miR-5692a
- hsa-miR-574-5p
- hsa-miR-588
- hsa-miR-633
- hsa-miR-642a-5p
- hsa-miR-6499-3p
- hsa-miR-6507-3p
- hsa-miR-6515-3p
- hsa-miR-6749-3p
- hsa-miR-676-5p
- hsa-miR-6764-5p
- hsa-miR-6765-5p
- hsa-miR-6801-5p
- hsa-miR-6807-5p
- hsa-miR-6843-3p
- hsa-miR-6848-3p
- hsa-miR-6855-5p
- hsa-miR-6867-5p
- hsa-miR-6883-3p
- hsa-miR-6884-5p
- hsa-miR-6890-5p
- hsa-miR-6892-3p
- hsa-miR-6892-5p
- hsa-miR-6894-5p
- hsa-miR-7154-3p
- hsa-miR-765
- hsa-miR-766-5p
- hsa-miR-7845-5p
- hsa-miR-7856-5p
- hsa-miR-877-3p
- hsa-miR-942-5p
- hsa-miR-944
